congenital disorder of glycosylation Ig
Xenopus laevis, Alliance of Genome Resources disease annotations

A congenital disorder of glycosylation I that is characterized by facial dysmorphism (prominent forehead, large ears, thin upper lip), generalized hypotonia, feeding difficulties, moderate to severe developmental delay, progressive microcephaly, frequent upper respiratory tract infections due to impaired immunity with decreased immunoglobulin levels, and decreased coagulation factors and has material basis in homozygous or compound heterozygous mutation in the gene encoding dolichyl-P-mannose:Man-7-GlcNAc-2-PP-dolichyl-alpha-6-mannosyltransferase on chromosome 22q13.

Identifier: DOID:0080559
Synonyms: ALG12-congenital disorder of glycosylation; ALG12-RELATED DISORDER; CDG1G; CDG Ig; CDGIg; congenital disorder of glycosylation 1g
Parent terms: is a congenital disorder of glycosylation type I; is a autosomal recessive disease
Evidence codes: IEA electronic annotation

Associated genes (1):
- alg12.L (ALG12, alpha-1,6-mannosyltransferase L homeolog): implicated via orthology, IEA based on ALG12 (Hsa)
